Organism: Homo sapiens
Source: Harmonizome dataset Pathway Commons Protein-Protein Interactions
Set type: interacting protein
Association: protein-protein associations from low-throughput or high-throughput protein-protein interaction data
Measurement: association by data aggregation

Genes (100):
TMSB4X, DDX47, ASS1, ZER1, IL20RA, COPA, MRPL53, PRKCD, PMS2, UBC, PIK3CD, NT5C3B, ISG15, PRKCA, MUC2, FLNB, MAP2K6, PLPP2, ARAF, NDUFA7, PTPRH, ACO2, DES, NONO, EXOC3,
CUTA, TXN2, STAP2, RPS16, EEF1G, CKB, EEF2, S100A9, RAPGEFL1, ACTG2, FLNC, GIPC1, PTGDS, ACTG1, SUGP1, TINF2, CKAP4, TPRG1L, SELENBP1, ABCC3, PARVA, CFL1, FCGBP, NDFIP2, VPS51,
MYL6, POT1, AGR2, NCF1, EIF2A, ACER3, FBXO32, MLH1, ANXA2, BAG3, GSTP1, ELP6, SERPINF1, PTP4A2, ANXA6, AIFM1, ACD, ACTA1, TRIM23, NCF4, IGKC, CAB39L, SQSTM1, LGALS4, RRBP1,
RPS5, VAMP8, SARNP, APRT, HSD17B3, RAD23B, NDRG1, SPTAN1, NDUFS8, RBM27, SEC61A1, CLIC1, GABARAP, ALDOA, CTSB, CAPN5, SF1, SRPRB, ABHD16A, JAK1, IGF1R, PARP12, SLC25A23, RNF14, RPS2

Gene set: TAGLN
transgelin. The protein encoded by this gene is a transformation and shape-change sensitive actin cross-linking/gelling protein found in fibroblasts and smooth muscle. Its expression is down-regulated in many cell lines, and this down-regulation may be an early and sensitive marker for the onset of transformation. A functional role of this protein is unclear. Two transcript variants encoding the same protein have been found for this gene. [provided by RefSeq, Jul 2008] (NCBI Entrez Gene Database, 6876)
Link: http://www.ncbi.nlm.nih.gov/gene/6876
